Organism: Aspergillus nidulans FGSC A4
Source: Gene Ontology annotations
Aspect: biological process
Evidence codes: IMP mutant phenotype

Genes annotated directly (1):
- kipA (protein kipA): acts upstream of or within, IMP PMID:15563609

GO term: cortical microtubule organization
A process that is carried out at the cellular level which results in the assembly, arrangement of constituent parts, or disassembly of structures formed of microtubules and associated proteins in the cell cortex, i.e. just beneath the plasma membrane of a cell.
Identifier: GO:0043622
Synonyms: cortical microtubule cytoskeleton organization; cortical microtubule organisation
Parent terms: is a cortical cytoskeleton organization; is a cytoplasmic microtubule organization
